Dinomys branickii: curated Gene Ontology annotations
Source: UniProt-GOA
Evidence codes: ISS sequence or structural similarity

extracellular exosome (cellular component, GO:0070062)
- APOE (Apolipoprotein E): located in, ISS

extracellular region (cellular component, GO:0005576)
- APOE: located in, ISS

extracellular vesicle (cellular component, GO:1903561)
- APOE: located in, ISS

multivesicular body, internal vesicle (cellular component, GO:0097487)
- APOE: located in, ISS

melanosome organization (biological process, GO:0032438)
- APOE: involved in, ISS
